# MCCC2

Organism: Homo sapiens
Source: miEAA, miRTarBase mature

microRNAs (23):
hsa-miR-1244, hsa-miR-1285-3p, hsa-miR-193b-3p, hsa-miR-199a-3p, hsa-miR-199b-3p, hsa-miR-222-5p, hsa-miR-3129-5p, hsa-miR-3187-5p, hsa-miR-3606-5p, hsa-miR-3614-5p, hsa-miR-3672, hsa-miR-4714-3p, hsa-miR-4786-5p, hsa-miR-5189-5p, hsa-miR-612, hsa-miR-6500-3p, hsa-miR-661, hsa-miR-6849-3p, hsa-miR-6860, hsa-miR-6864-3p, hsa-miR-769-5p, hsa-miR-936, hsa-miR-939-3p
